Organism: Homo sapiens
Source: ChEA3 tissue library, adipose
Content: genes co-expressed with the factor in samples of this tissue

Co-expressed genes (300):
CCDC144BP, ADAM32, AKAP9, NCOR1, CPLANE1, CCDC169, RP11-9J18.1, RP11-749H20.3, LHFPL5, KIAA0825, ZNF493, FBXO15, TIGD1, CHP2, ZNF717, WDFY3, SHPRH, TPH2, CEP350, ATAD2B, EPPIN, FCRL5, NBEAL1, MED13, RP11-536C10.3,
CHD9, ZNF782, USP37, ZNF91, ZBTB10, ERVW-1, CFL1P1, DDHD1, CSMD3, EFCAB5, RP11-454F8.2, RP11-386I23.1, BDP1, ALMS1, VPS13B, TSPAN19, RP11-646I6.3, BLTP1, FBXL4, CCDC122, RP11-484L7.2, CCDC171, SERPINA10, ZNF708, NF1,
ACSM2A, SMG1, KMT2C, VPS13C, ZNF407, KCNV1, XRCC2, TECRL, SMG1P4, ZNF471, CTD-2554C21.2, MBD5, KDM5A, ARFGEF1, TRPM7, VCPIP1, POTEC, SPATA6L, BIRC6, PGBD2, TEX35, TULP4, CFAP69, RTTN, TCAF2,
LDHAL6CP, SRD5A1, RP1-76C18.1, PUS7L, ZNF292, RP11-15J10.8, MACF1, HELZ, IQCF3, BAZ2B, LPP, NOTCH2NLA, TRAPPC3L, RP11-453N18.1, RP11-203I2.2, REDIC1, PHF3, ASB4, FBXL2, IGFL4, CCDC30, AP000769.1, USP34, ZNF429, ZNF442,
SLMAP, MKRN5P, SMG1P3, ZBED6, MAK, APLF, SMAD2, ADGB, BRWD1, TAS2R30, INSYN2A, XRN1, ACSBG1, RIF1, CHD6, CYP46A1, UGT1A1, ERCC6L2, ALG11, CRYBG3, CENPC, EFCAB6, GLB1L3, SLC22A25, SHOC1,
MYCBP2, GADL1, ASH1L, PLEKHA5, ZNF233, AKR1B15, TUT4, BMP2KL, PRDM5, UTRN, POFUT3, CCDC144A, FMO5, HERC1, RP11-1264N5.1, CCDC90B, SLFN12L, AFF4, MTRFR, ZBTB43, MYLK3, CLN5, ZBTB37, ZNF814, ARHGAP5,
INO80C, EYS, USF3, ANKRD17, POTEI, VPS13D, ABCA6, TMEM14EP, CCDC148, ZNF484, MPV17L, PCDHGB9P, ZNF141, DLEU1, DST, ZNF264, RDH16, TAS2R18P, RGPD5, CCSER1, RP11-124L9.2, NOPCHAP1, PCDHGA8, CCDC7, ZNF81,
FYB2, SRMP2, AC008072.1, CHRM5, TOGARAM1, ZNF670-ZNF695, AGO3, CLOCK, ENPP6, SETX, ZNF808, MKLN1, CSTPP1, ACSM2B, RAD51B, TAS2R13, DDX3P1, CAPS2, DNAH7, CCDC66, NAF1, LINS1, BRD10, SBF2, AP002962.1,
SERBP1P6, SMG1P5, B4GALNT2, BPTF, HIVEP1, ATF7IP, GALR1, ZNF236, USP9X, SPATA31G1, OPRM1, C6orf163, ZEB2, DDX6, RABGAP1L, UBR5, MAML2, ZNF850, MLANA, SPG11, LYST, CTD-2540L5.9, STK3, SPINK9, SYNE2,
PRDM7, SULT1C5P, INO80D, CTCFL, ANKRD20A19P, NIPBL, RLIMP1, LOC100421166, DMXL1, NRDE2, ZNF800, RP1-224A6.8, HTRA4, TEX9, SCART1, CNOT4, RELL1, ATP10B, LRIG2, MCM9, DOCK7, HTR3B, PDE6A, RBM12B, TAS2R64P,
HSD17B2, MCPH1, EFHC1, ZNF587B, RP11-157K17.5, DNAJB7, SNRPGP4, ANKRD26, RP11-393I2.2, GAPVD1, FGF13, ZNF644, MTAP, BEST3, TOR1AIP2, PRH2, LECT2, HSPD1P11, DDX18P1, RANBP2, KIAA2012, CYB5R4, DIP2C-AS1, PABPC1P11, ANKRD36B,
PCNX4, CDC42BPA, RPS4XP5, CDR1, MAGI2, PSMD10P1, BTBD18, PIK3C3, SZT2, NPM1P11, RP11-578F21.1, RP11-177N22.2, CDK12, ZNF611, SLC60A2, UBR4, DNAH11, POLK, ZNF208, ZNF780A, DMD, ATM, BRAF, TRIP11, USP45

Transcription factor: ZNF480 (zinc finger protein 480)
